Organism: Homo sapiens
Source: DisGeNET, all sources
Class: Disease or Syndrome

Score 0.3 or more (8):
HLA-DPB1 HLA-DPA1 IFNA2 CCN2 HLA-C HP UBE2L3 MIR885

Score 0.1 to 0.3 (27):
- MIR106B (microRNA 106b)
- CD40 (CD40 molecule)
- EHMT2 (euchromatic histone lysine methyltransferase 2)
- CFB (complement factor B)
- FCER1A (Fc epsilon receptor Ia)
- HLA-DOA (major histocompatibility complex, class II, DO alpha)
- HLA-DQB2 (major histocompatibility complex, class II, DQ beta 2)
- TCF19 (transcription factor 19)
- CYP21A2 (cytochrome P450 family 21 subfamily A member 2)
- FBL (fibrillarin rRNA 2'-O-methyltransferase)
- GPT (glutamic--pyruvic transaminase)
- HLA-DRB1 (major histocompatibility complex, class II, DR beta 1)
- IFNA1 (interferon alpha 1)
- IFNA13 (interferon alpha 13)
- IFNG (interferon gamma)
- IL10 (interleukin 10)
- CXCL10 (C-X-C motif chemokine ligand 10)
- LGALS3BP (galectin 3 binding protein)
- NOTCH4 (notch receptor 4)
- PAEP (progestagen associated endometrial protein)
- TNF (tumor necrosis factor)
- NBAS (NBAS subunit of NRZ tethering complex)
- HAVCR2 (hepatitis A virus cellular receptor 2)
- COL22A1 (collagen type XXII alpha 1 chain)
- HLA-DPA3 (major histocompatibility complex, class II, DP alpha 3 (pseudogene))
- IFNL3 (interferon lambda 3)
- EHMT2-AS1 (EHMT2 and SLC44A4 antisense RNA 1)

Score below 0.1, mostly text-mined (380):
IL6, IL17A, IFNAR1, TGFB1, MIR122, ALB, CTLA4, IL18, MBL2, PDCD1, SLC10A1, STAT4, TP53, ESR1, HMGB1, IL1B, IL2, TRBV20OR9-2, TLR3, TLR4, IL21, CD14, GSTP1, HFE, HLA-A,
HLA-DQA1, IL2RA, IL4, CXCL8, ISG20, STAT3, TLR2, TLR7, TIPE2, PNPLA3, GGTLC1, RBM45, LOC102724197, AFP, OPN1SW, CD69, FCGR3A, FCGR3B, GGT1, IFNAR2, MIF, MMP9, CDR3, SLC17A5, CD274,
IL21R, GOLM1, IL23A, MIR146A, GGTLC5P, GGTLC3, GGT2P, GGTLC4P, IFNL4, ADAR, AGT, ALDH2, APRT, BGN, CXCR5, CHI3L1, CLTC, CNR1, CNR2, CP, CSF2, CTNNB1, ACE, ERBB4, NR3C1,
GSTM1, GSTM3, HLA-B, HLA-DQB1, IFI16, IFNB1, IFNGR1, IL15, KIR2DL3, KLRC1, LAG3, LCN2, LGALS9, MDM2, MFAP1, MMP2, NCAM1, PLAAT4, SLC4A1, SPP1, STAT1, TGFA, TSC1, TSC2, SOCS1,
TNFSF10, IL18R1, ADIPOQ, AIM2, PPIP5K1, EBI3, KLRK1, ARC, RIGI, IL22, FOXP3, IL17D, TLR9, MEG3, MAVS, ROBO3, IL33, IL27, LINC01194, MIR155, MIR210, CD24, KLRC4-KLRK1, ACP5, ADCYAP1,
ADH1B, ANGPT2, XIAP, APOA1, APOC3, APOE, FASLG, AQP4, ABCC6, SERPINC1, C2, C9, CAT, SERPINH1, CD1D, CD247, MS4A1, CD28, CD80, CD86, CD34, CD44, CD59, CDH1, CDO1,
COL3A1, CR1, CRP, MAPK14, CST3, CTAG1B, CYBB, CYP1A1, CYP2C19, CYP27B1, DCK, NQO1, DNMT1, EGF, EIF4B, EIF4G1, EIF5, EPAS1, F2, FH, FOXC1, FN1, MTOR, GAPDH, GEM,
CBLIF, CXCR3, GRB2, GRN, GSN, GSTM2, GZMB, HGF, HIF1A, HLA-G, HOXA10, HOXD13, HSPA1L, IBSP, IGHA1, IL1A, IL1R1, IL1RN, IL7R, IL9, CXCR2, IL10RB, IL16, TNFRSF9, IRF1,
ITGAE, EIF6, KIR2DL1, KIR3DL1, KLRB1, KLRD1, KRT8, LEP, LEPR, LGALS3, LIPA, LTA, LTBR, MAP6, MBP, CIITA, MHS2, CD99, CXCL9, MMP3, MOV10, MT-CO2, MTTP, MYCN, NFKBIA,
NOS2, PAK3, PCOLCE, ABCB4, PIN1, PLA2G2A, PML, PON1, POU5F1, PPARA, PPARG, PRF1, PRKAA1, PTGS2, RYR1, S100A4, S100A9, S100A12, SCT, CCL2, CCL5, CXCL6, SELE, SP2, ADAM17,
TACR3, TAP1, TEP1, TGFBR3, TIMP1, TIMP2, TLR1, TLR5, TXN, UQCRFS1, VDR, VEGFA, XRCC1, ZAP70, KLRC4, FZD7, EIF3A, EIF3B, EIF3J, RIPK1, TNFSF9, TNFRSF6B, DLEU2, SOCS3, RGN,
NMI, SLC28A1, MYOM2, IL32, CD163, ATG5, APOBEC3B, WTAP, ISG15, NAMPT, KLRG1, TNIP1, BATF, CXCL13, POLR3G, TNFSF13B, FGL2, RALBP1, ASCC3, DSTN, USP18, MLXIP, KIF1B, JMJD6, SIRT1,
ANGPTL2, NNT, PTPN22, FGF21, AGO1, VCX, ZBTB11, SIGLEC9, MYLIP, ICOS, TBX21, CD209, IL20, GEMIN4, MBL3P, ISYNA1, CMPK1, GHRL, TM6SF2, KRT20, UGT2B28, UGT1A7, KCTD9, PINX1, UBE2Q1,
RCOR3, MYDGF, RETN, VARS2, NDRG2, SEMA6A, EP400, HAMP, TRAPPC1, APOBEC3G, ERVK-6, GOLPH3, XPO4, MBOAT7, GPT2, KRT88P, SFXN1, IL17F, NLRP3, APOA5, SLCO6A1, IL34, IL23R, GPBAR1, BTLA,
MARCHF8, CTAG1A, NEAT1, STING1, GSTK1, SLC26A5, SFTA2, MIR106A, MIR125A, MIR132, MIR143, MIR150, MIR192, MIR196A2, MIR214, MIR29A, MIR30C1, MIR30C2, MIR99A, MIR328, PLF, POU5F1P3, POU5F1P4, MIR675, MIR548J,
MIR3613, SPATA1, MICA, MTCO2P12, ERVK-32

Disease: Hepatitis B, Chronic
UMLS: C0524909
